Organism: Bos taurus
Source: Gene Ontology annotations
Aspect: biological process
Evidence codes: IEA electronic annotation

Genes annotated directly (2):
- MCUB (mitochondrial calcium uniporter dominant negative subunit beta): involved in, IEA
- UCP2 (uncoupling protein 2): involved in, IEA

GO term: negative regulation of calcium import into the mitochondrion
Any process that stops, prevents or reduces the frequency, rate or extent of calcium ion import into the mitochondrion.
Identifier: GO:0110099
Parent terms: is a regulation of calcium import into the mitochondrion; is a negative regulation of calcium ion transmembrane transport
Regulates: negatively regulates calcium import into the mitochondrion
